# heparan sulfate proteoglycan biosynthetic process

Organism: Rattus norvegicus
Source: Gene Ontology annotations
Aspect: biological process
Evidence codes: IBA biological aspect of ancestor; IDA direct assay; IEA electronic annotation; IMP mutant phenotype; ISO sequence orthology; ISS sequence or structural similarity

The chemical reactions and pathways resulting in the formation of heparan sulfate proteoglycans, which consist of a core protein linked to a heparan sulfate glycosaminoglycan. The heparan sulfate chain is composed of the repeating disaccharide unit beta-(1,4)-N-acetyl-D-glucosamine-alpha-(1,4)-hexuronic acid, the former being either sulfated or deacetylated on its amino group as well as sulfated on one of its hydroxyl groups, and the latter being e a mixture of sulfated and nonsulfated D-glucuronic and L-iduronic acids. Heparan sulfate chains are covalently linked to serine/threonine residues (O-linked) of the core protein via a tetrasaccharide linker sequence (xylose-galactose-galactose-glucuronate).

Genes annotated directly (19):
- B3galt6 (Beta-1,3-galactosyltransferase 6): involved in, ISO
- B3gat3 (beta-1,3-glucuronyltransferase 3): acts upstream of or within, ISO | involved in, ISO
- Ext1 (exostosin glycosyltransferase 1): acts upstream of or within, ISO | involved in, IEA; ISO
- Ext2 (exostosin glycosyltransferase 2): acts upstream of or within, ISO | involved in, IEA; ISO
- Glce (glucuronic acid epimerase): involved in, IEA; IBA; ISO
- Hs2st1 (heparan sulfate 2-O-sulfotransferase 1): acts upstream of or within, ISO | involved in, IBA; ISO
- Hs6st1 (heparan sulfate 6-O-sulfotransferase 1): acts upstream of or within, ISO | involved in, IBA; ISO
- Hs6st2 (heparan sulfate 6-O-sulfotransferase 2): acts upstream of or within, ISO | involved in, IBA; IEA; ISO
- Hs6st3 (heparan sulfate 6-O-sulfotransferase 3): acts upstream of or within, ISO | involved in, IBA; IEA; ISO
- Lipc (lipase C, hepatic type): involved in, IDA PMID:15102889
- Ndst1 (N-deacetylase and N-sulfotransferase 1): involved in, IDA PMID:1379236; IDA PMID:8483907; IMP PMID:9915799; IBA; 2 more
- Ndst2 (N-deacetylase and N-sulfotransferase 2): acts upstream of or within, ISO | involved in, IBA; IEA; ISO
- Ndst3 (N-deacetylase and N-sulfotransferase 3): involved in, IBA; IEA; ISO
- Ndst4 (N-deacetylase and N-sulfotransferase 4): involved in, IBA; IEA
- Slc35d2 (solute carrier family 35 member D2): acts upstream of positive effect, ISO
- Ugdh (UDP-glucose 6-dehydrogenase): involved in, ISS; ISO
- Vangl2 (VANGL planar cell polarity protein 2): acts upstream of or within, ISO
- Xylt1 (xylosyltransferase 1): involved in, ISS; IBA; IEA; ISO
- Xylt2 (xylosyltransferase 2): involved in, ISS; IBA; IEA; ISO

Genes annotated directly: involved in, IEA; ISO (9):
Extl1 Hs3st3a1 Hs3st4 Hs3st2 Hs3st3b1 Extl3 Hs3st6 Hs3st5 Hs3st1

Identifier: GO:0015012
Synonyms: heparan sulfate proteoglycan anabolism; heparan sulfate proteoglycan biosynthesis; heparan sulfate proteoglycan formation; heparan sulfate proteoglycan synthesis; heparan sulphate proteoglycan biosynthesis; heparan sulphate proteoglycan biosynthetic process
Parent terms: is a proteoglycan biosynthetic process; is a heparan sulfate proteoglycan metabolic process; is a protein O-linked glycosylation via xylose
